TG(18:3(9Z,12Z,15Z)/18:1(11Z)/20:4(8Z,11Z,14Z,17Z))
Homo sapiens, Harmonizome dataset HMDB Metabolites of Enzymes

Link: http://www.hmdb.ca/metabolites/HMDB55213
Set type: metabolite
Association: protein-metabolite associations by manual literature curation
Measurement: association by literature curation

Genes (34):
- APOA1 (apolipoprotein A1)
- APOA4 (apolipoprotein A4)
- APOA5 (apolipoprotein A5)
- APOB (apolipoprotein B)
- APOC3 (apolipoprotein C3)
- APOE (apolipoprotein E)
- CD36 (CD36 molecule (CD36 blood group))
- CEL (carboxyl ester lipase)
- CES1 (carboxylesterase 1)
- CETP (cholesteryl ester transfer protein)
- CPT1A (carnitine palmitoyltransferase 1A)
- CPT1B (carnitine palmitoyltransferase 1B)
- CPT2 (carnitine palmitoyltransferase 2)
- DGAT1 (diacylglycerol O-acyltransferase 1)
- DGAT2 (diacylglycerol O-acyltransferase 2)
- LIPA (lipase A, lysosomal acid type)
- LIPC (lipase C, hepatic type)
- LIPE (lipase E, hormone sensitive type)
- LIPF (lipase F, gastric type)
- LIPG (lipase G, endothelial type)
- LPL (lipoprotein lipase)
- MGLL (monoglyceride lipase)
- MOGAT1 (monoacylglycerol O-acyltransferase 1)
- MOGAT2 (monoacylglycerol O-acyltransferase 2)
- MOGAT3 (monoacylglycerol O-acyltransferase 3)
- MTTP (microsomal triglyceride transfer protein)
- P4HB (prolyl 4-hydroxylase subunit beta)
- PLB1 (phospholipase B1)
- PNLIP (pancreatic lipase)
- PNLIPRP1 (pancreatic lipase related protein 1)
- PNLIPRP2 (pancreatic lipase related protein 2 (gene/pseudogene))
- PNPLA3 (patatin like domain 3, 1-acylglycerol-3-phosphate O-acyltransferase)
- PNPLA4 (patatin like domain 4, phospholipase and triacylglycerol lipase)
- SLC27A1 (solute carrier family 27 member 1)
